GO term: epithelial structure maintenance
Species: Gallus gallus
Database: Gene Ontology annotations
Description: A tissue homeostatic process required for the maintenance of epithelial structure.
Identifier: GO:0010669
Parent terms: is a tissue homeostasis
Child terms with annotated genes: maintenance of gastrointestinal epithelium (8)
Aspect: biological process
Evidence codes: IBA biological aspect of ancestor; IEA electronic annotation

Genes annotated directly (2):
- PKP3 (plakophilin 3): involved in, IEA
- TSTD1 (thiosulfate sulfurtransferase like domain containing 1): involved in, IEA

Genes annotated directly: involved in, IBA (5):
PRRC1, FRAS1, FREM2, CSPG4, FREM1

Further genes annotated to more specific terms (8):
A0A8V0YK80 CRACD HSPB1 PBLD RBP4 STRAP TLR4 VSIG1
